Organism: Homo sapiens
Source: miEAA, NPInter mature

microRNAs (89):
hsa-miR-519c-3p hsa-miR-1297 hsa-miR-877-3p hsa-miR-3157-5p hsa-miR-105-3p hsa-miR-205-3p hsa-miR-1299 hsa-miR-494-3p hsa-miR-202-3p hsa-miR-875-3p hsa-miR-513c-5p hsa-miR-152-3p hsa-miR-558 hsa-miR-133a-3p hsa-miR-2278 hsa-miR-3148 hsa-miR-505-3p hsa-miR-1224-3p hsa-miR-30a-3p hsa-miR-32-3p hsa-miR-518e-3p hsa-miR-548p hsa-miR-93-3p hsa-miR-30e-3p hsa-miR-520c-3p
hsa-miR-596 hsa-miR-218-1-3p hsa-miR-142-3p hsa-miR-590-3p hsa-miR-512-3p hsa-miR-4293 hsa-miR-19b-1-5p hsa-miR-206 hsa-miR-3123 hsa-miR-148b-3p hsa-miR-26a-2-3p hsa-miR-544b hsa-miR-9-3p hsa-miR-1260a hsa-miR-1972 hsa-miR-155-3p hsa-miR-520a-3p hsa-miR-421 hsa-miR-518f-3p hsa-miR-516a-3p hsa-miR-1-3p hsa-miR-523-3p hsa-miR-525-3p hsa-miR-133b hsa-miR-519a-3p
hsa-miR-19a-3p hsa-miR-545-3p hsa-miR-297 hsa-miR-379-3p hsa-miR-634 hsa-miR-374b-3p hsa-miR-4328 hsa-miR-513a-3p hsa-miR-3149 hsa-miR-522-3p hsa-miR-148a-3p hsa-miR-198 hsa-miR-580-3p hsa-miR-548m hsa-miR-1276 hsa-miR-4261 hsa-miR-503-5p hsa-miR-514b-3p hsa-miR-17-3p hsa-miR-3125 hsa-miR-1825 hsa-miR-329-3p hsa-miR-526a-5p hsa-miR-26b-3p hsa-miR-3146
hsa-miR-548b-3p hsa-miR-519b-3p hsa-miR-335-3p hsa-miR-4276 hsa-miR-23b-3p hsa-miR-1915-3p hsa-miR-940 hsa-miR-613 hsa-miR-675-3p hsa-miR-1260b hsa-miR-30d-3p hsa-miR-362-3p hsa-miR-518d-3p hsa-miR-216b-5p

microRNA set: CAP1
